Transcription factor: Pbx1 (pre B cell leukemia homeobox 1) (part 1 of 3)
Species: Mus musculus
Database: UniBind robust binding sites
Method: ChIP-seq peaks with a well-placed motif match, within 1000 bases of a transcription start site; from most of the collection's experiments

Genes with a site, most supported first (7460):
ENSMUSG00000097797, Ppp2r5a, Tom1l2, Drc3, Pabpn1, Ngdn, BC002059, Zfp945, Pknox1, ENSMUSG00000093323, Gm50455, Zfp119a, Zfp959, Cntrl, Eif2ak3, Ccdc61, Mylpf, Tbc1d10b, Tmem218, Flicr, Ppp1r3f, Actr1b, 2610008E11Rik, BC024063, Sp2,
Map3k3, Hbp1, Top2b, Hnrnpc, Smdt1, Pacsin2, Zfp654, Cggbp1, Zfp119b, Khsrp, Ppm1b, 1110020A21Rik, Ankhd1, Rbm27, Gm4013, Tcerg1, ENSMUSG00000117848, Acot8, Zswim3, Zswim1, Gm14410, Gm14325, Gm14326, Rapgef2, 6430573P05Rik,
Ensa, Lix1l, Akirin2, Dnajb5, Inip, Dcun1d4, Zfp788, Gm15545, Prmt1, Whamm, Zfp869, Nr3c2, Prkaca, Zfp809, Poc1a, Ubp1, 5530601H04Rik, Ncoa2, Ptbp1, E130317F20Rik, Gm10778, Zfp938, Gm4924, Rab5b, Ppia,
Fbxo48, Eldr, Otx1, Gm12258, Crlf3, Nfe2l1, Arf2, Fdxr, Grb2, ENSMUSG00000043993, Qtgal, Strn3, Zfp386, Akr1e1, ENSMUSG00000094772, ENSMUSG00000076246, Zfp935, Nnt, ENSMUSG00000116207, Slc4a7, Oxr1, Ift27, Gm49694, Ankrd54, Gtpbp1,
Alg10, Mir7648, Tmbim6, Nxpe3, Hemk2, Prdm9, Gm6712, Zfp994, Gm7072, Katnal2, Adnp2, Stip1, Osbp, Gbf1, Trp53bp1, Zc3h6, Gm10762, Mkks, Slx4ip, Gm56450, Zfp1001, Pxmp4, Zfp971, Osbpl2, Foxo1,
Flad1, Gatad2b, ENSMUSG00000105350, Cttnbp2nl, Wfs1, ENSMUSG00000105826, Drc10, Tpcn1, Zfp157, Gna12, Bpgm, Wbp1, Gm44287, Nr2c2, Rpusd3, Zfp939, ENSMUSG00000046372, AI987944, Gm17102, Zfp975, Vrk3, Zfp473, Ap2a1, Chd2, Sephs2,
Gm44729, Inpp5a, Fbxo8, Cep44, Zfp868, Aktip, Swsap1, Ip6k1, 4930535L15Rik, Rbmx, Mgat4a, Uxs1, Ankzf1, Atg9a, Srgap2, Fam72a, Zfp281, Platr23, Pbx1, Tspyl1, Amd1, Foxo3, Pfkl, Zfp873, AU041133,
ENSMUSG00000040195, ENSMUSG00000087163, Ogdh, Meis1, Xpo1, Cnot6, Alkbh5, Elac2, Utp6, Bcas3, Psmb3, Rab5c, Dcaf7, Rhob, Isca2, Npc2, Gdi2, Lman2, Isca1, ENSMUSG00000089875, Gm49359, Zfp934, Zfp1008, ENSMUSG00000095020, Platr25,
Ercc6l2, Arrdc3, ENSMUSG00000089827, Cetn3, ENSMUSG00000097793, Il3ra, Gm48860, Dcaf11, ENSMUSG00000053588, Rabggta, Bnip3l, Kctd9, Cdca2, Drosha, 6030458C11Rik, Zfp622, Mrtfa, 4930483J18Rik, 8430426J06Rik, Prr13, Zfp174, Rogdi, Usf3, Dyrk1a, Mrpl18,
Tcp1, Zfp960, Gm5165, Zfp160, Zfp871, ENSMUSG00000091968, Zfp101, Kdm4b, Dctn4, Ppp6r3, Pcx, Snx32, Tle4, Gm32081, Actr1a, Fmn1, Polr3f, Dzank1, Rpn2, Mroh8, Dhx35, Plcg1, Chd6, Gm45447, Elmo2,
Gm14305, Spry1, Gm42922, 4930577N17Rik, 1700113A16Rik, Cct3, Tsacc, ENSMUSG00000085956, Rbm15, Plag1, Chchd7, Tle1, C630043F03Rik, Leprot, Osbpl9, Sfpq, Nipal3, Hycc1, Add1, Mir7036b, Grpel1, 2210406O10Rik, Lcorl, ENSMUSG00000105459, Cnot6l,
Crlf2, Zfp932, ENSMUSG00000097863, Gm35315, Mphosph9, Mrps17, Hip1, Zfp68, Gm42815, Rpa3, Umad1, Gm45062, Setd5, Gt(ROSA)26Sor, Brpf1, Gm43935, Itfg2, Cnot3, ENSMUSG00000085039, Tmem160, Ercc1, Hnrnpl, Gm44702, Cebpg, ENSMUSG00000108333,
Zfp976, Akt1s1, Tbc1d17, Gys1, Ruvbl2, Klhl25, Pgap2, Nup98, Slc68a2, Cdr2, Nfatc2ip, Brsk2, Mrpl23, Zfp958, Gm7461, Gm6410, Erich1, ENSMUSG00000074461, Zfp930, Gm10033, Zfp963, Zfp961, Tom1, Gm45822, Ddx39a,
Zswim4, Aars1, Mon1b, Maf, 6430548M08Rik, Dnm2, Pigyl, Zfp810, Stt3a, Gm26787, Nck1, Otud5, Suv39h1, Vbp1, Armcx4, B230119M05Rik, Gm28415, Cox5b, Aamp, Pnkd, Rab3gap1, Gm18553, Ivns1abp, ENSMUSG00000100954, Pou2f1,
Gm26665, Zbtb18, Gm26801, Disp1, Mcu, ENSMUSG00000071280, Oaz1, Dapk3, ENSMUSG00000053603, Mterf2, Pan2, Mapk9, Gid4, Atpaf2, Usp22, Mapk7, ENSMUSG00000087120, Cdc6, Caskin2, Narf, Rab10os, Pfn4, Fam228b, Id2, Nova1,
Rps29, ENSMUSG00000099021, ENSMUSG00000105788, ENSMUSG00000106279, Zfp36l1, Rps6ka5, Jarid2, Gm5141, Kat6b, Zfp503, Mphosph8, Btf3-ps18, Spryd7, Gm49293, Mbnl2, Tmtc4, Mafa, Sharpin, Maf1, Sun2, Gm16576, 2510002D24Rik, Gm28539, Dzip3, Bbx,
Nit2, ENSMUSG00000097876, Setd4, A630089N07Rik, ENSMUSG00000023795, Tfb1m, 1700102H20Rik, Zfp995, Glo1, Rab11b, ENSMUSG00000090952, Rnf5, Ypel5, Gm1976, Marchf3, Spire1, ENSMUSG00000087838, Gm45871, Kat5, Incenp, ENSMUSG00000118100, Gm50324, Dtx4, 1110059E24Rik, Abhd17b,
Smarca2, Mms19, Ubtd1, Got1, Sfxn3, Cnnm2, Gpr158, Tubb4b, Traf2, Sec16a, 0610009E02Rik, BC005624, Usp20, Slc25a25, Sh2d3c, Ttll11, ENSMUSG00000085201, Med19, Tmx2, Gm28635, Gm10801, G630016G05Rik, ENSMUSG00000086328, Spata5l1, Dtd1,
Zfp120, Pygb, Rbm39, Srsf6, Hltf, Cetn4, Bbs12, Gm43439, Elf2, 5031434O11Rik, Setd7, Tdrkh, Zfp687, Ppp3ca, Clca4b, Rmdn1, Epha7, Rnf20, Hsdl2, Tesk2, Ipo13, Phtf2, Tmem60, Klf3, Gm15446,
Cit, Mtrfr, Kmt5a, Ap4m1, Mcm7, Usp42, Lmtk2, Trrap, Pds5b, Glcci1, Samtor, Creb3l2, Znrf2, Ppm1k, Depp1, Gm5112, Cdca3, Usp5, Ing4, Gm44597, Cdkn1b, Wbp11, BC049715, Zbtb45, Cic,
Samd4b, Ppfia3, Mtag2, Zdhhc13, Prmt3, Chaserr, AU020206, Uvrag, Gm45185, Smpd1, Zfp143, Coq7, Hras, Lrrc56, Tspan4, Polr2l, Nap1l4, Dhcr7, LTO1, Bc1, Efnb2, ENSMUSG00000040467, Rwdd4a, Trappc11, Zfp866,
Gm20422, Tmem161a, Babam1, Rab8a, Gm16091, Rfx1, C330011M18Rik, Yju2b, Trappc2l, Galns, Zfp1006, Sin3a, Tbx18, 6430571L13Rik, Cdc25a, Ctdspl, Gm2415, Gm16295, Oxsr1, Ss18l2, Ano10, Steep1, Ube2a, Amer1, Ptpn18,
Col5a2, Gls, Slc41a1, Mrps14, Hbs1l, Tspyl4, Cdk19, Sesn1, Jmjd1c, Tcf3, Cactin, Tle6, Gm38575, Gas2l3, Rnf41, Rnf185, 8430429K09Rik, Tbc1d10a, Sertad2, Fam161a, Ttc1, Maml1, Hnrnpab, Tmem11, Myh10,
Prpf8, Nufip2, Slc25a19, Bahcc1, Ogfod3, Hexd, Mgat2, Rpl36al, Mthfd1, Gm47525, Ttll5, Erg28, Foxn3, Otub2, Sp4, Stard3nl, Gm42683, Hnrnpk, Rmi1, Zfp808, ENSMUSG00000096098, Zfp367, Gm47513, ENSMUSG00000112964, Gm47469,
Ssbp2, Rtraf, Sacs, Gm30246, Baalc, Med30, Rbfox2, Pla2g6, Dazap2, Cbx5, Hnrnpa1, Txndc11, Ephb3, AU015336, Cip2a, Gbe1, Lix1, ENSMUSG00000098164, Traf7, Snord60, Rab26os, Jpt2, Kank3, Hspa1b, Mydgf,
Vapa, Tgif1, Mpp7, Tmco6, Txnl1, Chmp1b, Gm50169, Tcf4, Smad2, 4930445N18Rik, Rbm4, Actn3, Zdhhc24, Map3k11, Pcnx3, Nrxn2, Gm14965, Wbp1l, Tcf7l2, Usp6nl, Arl5b, Nsun6, Col5a1, Pbx3, Gapvd1,
Gm13481, Cers6, Atf2, Zdhhc5, Dgkz, Iftap, Meis2, Oip5os1, Chchd5, Shld1, Rrbp1, Zfp937, 3300002I08Rik, Zfp442, Mapre1, Gm17308, Gm37979, Ect2, 1700125G22Rik, Mbnl1, Mef2d, Khdc4, Gm43714, ENSMUSG00000097515, Gm42463,
ENSMUSG00000104973, Wdr47, Tmem67, Elavl2, Clspn, Pef1, Epb41, Eya3, Zfp46, Pramel12, Srm, Per3, Kcnab2, Nphp4, Klhl7, Chpf2, Mrpl33, Mxd4, Bend4, ENSMUSG00000097840, ENSMUSG00000106832, Exoc1, Cops4, ENSMUSG00000087786, Ccdc18,
Tmed5, A430073D23Rik, Tmem120b, Sun1, Zkscan14, ENSMUSG00000098536, ENSMUSG00000099068, ENSMUSG00000098749, Fkbp14, Paip2b, Sfxn5, Foxj2, Rad51ap1, Ferry3, Bicra, Sae1, Mrps12, Sars2, Hspb6, Proser3, Mir9769, Lin37, Psenen, U2af1l4, Gm49396,
ENSMUSG00000086184, Cep89, Faap24, AW146154, Gm20449, Zfp175, Gtf2h1, Hps5, Rccd1, Tmem126b, ENSMUSG00000073867, Pagr1b, Evi5l, Gm7669, Zfp781a, Pskh1, Cdh15, Ankrd11, 2810013P06Rik, Cep57, Fam76b, Spc24, Gm47204, Ulk4, ENSMUSG00000110863,
Tcaim, Ppp2r3d, Elk1, Nono, Hmgn5, Pcmtd1, AI597479, Tgfbrap1, Tpp2, ENSMUSG00000087022, Lrrfip1, Asb1, Adipor1, Uap1, Gm37748, Tomm40l, Stxbp5, ENSMUSG00000112146, Ptprk, Cep57l1, Man1a, Gm16998, Egr2, Zbtb7a, Ttc41,
Dusp6, Gm48085, Csrp2, Nup107, Tspan31, A730063M14Rik, Ehbp1, Gm12092, Ccng1, G3bp1, 2310033P09Rik, ENSMUSG00000072898, Specc1, Hs3st3b1, Pfas, Borcs6, ENSMUSG00000072809, Bacc1, Spag7, Gm28180, Mir22hg, Tmem97, ENSMUSG00000084969, Rhot1, Ska2,
Prr11, ENSMUSG00000085578, Arl5c, Nbr1, Brca1, Nmt1, Hexim2, Dnajc27, Etv1, Mbip, Pax9, Ppp2r5e, Hspa2, 4930426I24Rik, Rbm25, Numb, Acyp1, Cdca4, Zfp322a, ENSMUSG00000114665, Gm3325, Fancc, Zfp825, Gm49763, Gm46430,
Gm29501, Mocs2, Samd8, Gm37590, Chd8, Gm43766, Eef1akmt1, 1700039M10Rik, Tbc1d31, Cyc1, Ppp1r16a, Myh9, Gcat, Rpl3, ENSMUSG00000105167, Tnrc6b, Rbx1, Aco2, Phf5a, Celsr1, ENSMUSG00000089680, Fmnl3, ENSMUSG00000097093, Crkl, Senp2,
Hes1, Sec22a, Rabl3, Gtf2e1, Ccdc80, Tiam1, Thbs2, Zfp820, Zfp40, 9530082P21Rik, Pdpk1, Eci1, Pgp, Spsb3, Nubp2, Msh5, ENSMUSG00000089849, Chaf1a, Gprasp3, Gm26972, Wdr7, Cep192, 4930549G23Rik, Tshz1, Aip,
Rps6kb2, Rab3il1, Zfp91, Lpxn, Gm44505, Cutc, Cox15, Eif3a, Zfp950, Csf2ra, ENSMUSG00000118578, Skida1, Rapgef1, Ciz1, Itgb6, Lgr4, Srp14, Frmd5, Cops2, Galk2, Phf20, Gnasas1, ENSMUSG00000098342, ENSMUSG00000098535, Gm14403,
Tnik, D3Ertd751e, Sclt1, Gask1b, ENSMUSG00000102191, Dram2, Cept1, Strip1, ENSMUSG00000078604, Pitx2, Cyp2u1, ENSMUSG00000097761, ENSMUSG00000085027, Triqk, C9orf72, ENSMUSG00000084828, Cyb5rl, Mrpl37, Btf3l4, Nfyc, Zmym6, ENSMUSG00000070717, Fam76a, Tent5b, Camta1,
Rsbn1l, A630072M18Rik, Fgl2, Srpk2, Gm43386, Rnf4, D5Ertd579e, Rab28, Gm10441, Ptpn13, Zfp1007, Anapc5, Atp6v0a2, Asl, Lnx2, Polr1d, Gm29591, ENSMUSG00000086854, Copg2, ENSMUSG00000085321, Osbpl3, ENSMUSG00000108574, Tsen2, Tigar, Stk38l,
Kmt5c, Ube2s, Zfp324, Fbxo46, Fosb, Ercc2, Pvr, ENSMUSG00000090075, Psmd8, E130208F15Rik, Ankrd27, Rgs9bp, Nosip, Prrg2, Fancf, Ttc23, Prc1, Tmem126a, Gm44907, Gm22226, 9430038I01Rik, Ankrd10, Mir7238, Gm45592, Atp7b,
Alg11, Fgf20, Mir7666, Lsm4, Hmox1, Tecr, Gabarapl2, Gse1, Gm10717, Mir5618, Pde4a, Pknox2, Mir100hg, Ncam1, Hykk, Pclaf, Gm29395, Parp3, Gm24259, Pfkfb4, Gm38004, ENSMUSG00000110834, 2010315B03Rik, Uba1, Zc4h2,
Uprt, Pgk1, Nap1l3, Diaph2, Nbdy, ENSMUSG00000109128, Eya1, Wdr75, Satb2, Fn1, Apol7d, Chpf, Tmem198, Ilkap, ENSMUSG00000101791, Zranb3, R3hdm1, Rnasel, Ier5, ENSMUSG00000092188, Gorab, ENSMUSG00000103400, Fcrlb, Gm15423, Gm37272,
ENSMUSG00000097416, Gm48563, Gm15271, Gm26564, ENSMUSG00000097742, Zbtb24, Sim1, Mrln, Gm48023, Pcsk4, Reep6, Slc39a3, Lta4h, Atp5f1b, Snord59a, ENSMUSG00000111947, Rps26, Gm31793, Nf2, Ap1b1, Znrf3, H2az2, Canx, Trappc2b, ENSMUSG00000093006,
Zfp867, Cops3, Eif4a1, Bcl6b, Mink1, Fam222b, Pigs, Nlk, Suz12, ENSMUSG00000064856, Spag9, 4833417C18Rik, Stat3, Pecam1, Milr1, Acox1, Ten1, Syngr2, Gm20708, Lratd1, Trib2, ENSMUSG00000097580, Arl4a, Arl4aos, Snx6,
Sgpp1, Smoc1, Ptgr2, ENSMUSG00000086689, Gm26839, Yy1, Gm34220, Gli3, Gm48703, ENSMUSG00000114329, ENSMUSG00000097375, Tes3-ps, Gm48052, Hnrnpa0, Ctla2a, Gm49391, ENSMUSG00000096212, ENSMUSG00000113626, Ptdss1, Mterf3, Zfp708, Tent4a, Cast, Wdr41, Kdg4,
Gzmk, Nudt13, Mss51, Gm26660, Hacl1, Btd, Gm49387, Ankrd28, Txndc16, Gpr137c, Cgrrf1, ENSMUSG00000061510, Gm18811, Lrp10, ENSMUSG00000115767, Fbxl3, Gm49033, Dock9, Gm20957, 1810049J17Rik, Otulinl, Spag1, Zhx1, Gm29394, Triobp,
Dnal4, Snora2b, Tmt1a, Anks3, Dnaaf8, Fgd4, ENSMUSG00000087556, Etv5, Eif4a2, Snord2, Stxbp5l, 4932412D23Rik, Itsn1, Cryzl1, 1600002D24Rik, Sft2d1, 4930506C21Rik, Gm49987, E4f1, Nme3, Tsr3, Gnptg, Rab40c, Gm16278, Mrpl28,
Gm20468, Fkbp5, Gm50103, Marchf2, Mdc1, Enpp5, Gm17080, Ubr2, Plcl2, Sgo1, Hdgfl2, Plin3, Prkd3, Cul2, Mapre2, ENSMUSG00000086287, Lars1, Tnfaip8, Pcyox1l, Me2, Rbm4b, Yif1a, Bscl2, Sdhaf2, Cpsf7,
Rfx3, Sgms1, Tnks2, Slc25a28, BC037704, Chuk, Sufu, Sfr1, Dnajc1, 4921504E06Rik, Nacc2, Snora17, Gle1, Ptpa, Cstad, Traf1, Gm10800, BB218582, Nusap1, Oip5, Fgf7, Cstdc2, Gm38221, Zfp1004, Zfp345,
Sys1, Vapb, Atp5f1e, Mtfr1, Gm29137, Frem2, Ufm1, Dclk1, ENSMUSG00000087610, A230001M10Rik, ENSMUSG00000088185, Gm43435, 4930455H04Rik, 1700061I17Rik, Snora24, ENSMUSG00000104960, Selenof, Hs2st1, Dnai3, Rbm12b2, Mms22l, Il11ra1, Svep1, ENSMUSG00000086413, Gm49891,
Plaa, Hivep3, Ctps1, Ak2, Yars1, S100pbp, Ccdc28b, Ahdc1, Usp48, Padi2, Dhrs3, Mtor, Ccnl2, Cd36, Gm29254, Abcb8, Nub1, Lmbr1, ENSMUSG00000097561, ENSMUSG00000029089, Ppargc1a, Fryl, Vamp9, Zfp326, Chfr,
ENSMUSG00000094377, ENSMUSG00000096243, Rfc5, ENSMUSG00000086075, Gm42651, Auts2, Baz1b, ENSMUSG00000029720, Fbxo24, Lrch4, Smim30, 1110019D14Rik, Ing3, Lncpint, ENSMUSG00000104254, Hoxa3, Gm28308, Hoxa9, Cct7, Pradc1, Ruvbl1, Arl6ip5, Mbd4, Ift122, ENSMUSG00000030337,
Gpr19, 2810454H06Rik, Lockd, Isoc2a, Zfp329, Eml2, Arhgef1, 4732471J01Rik, Shkbp1, Psmc4, Paf1, Med29, Pak4, Cox7a1, ENSMUSG00000110357, Gm2788, Polg, ENSMUSG00000108599, Picalm, 2310010J17Rik, Anapc15, ENSMUSG00000109808, Galnt18, Gm44985, Lrrc27,
Stk32c, Gm45328, Tnfrsf23, Pnpla6, Ccl25, Ap3m2, ENSMUSG00000054822, Gm45237, Plpp5, Gm45411, Snord13, Micu3, Mtus1, Snx25, Gm15634, Gm45830, Gatad2a, Ushbp1, Smad1, Tent4b, Ist1, Cmtr2, Wdr59, Meak7, Zcchc14,
Tcf25, ENSMUSG00000110498, Gm31718, Gm32856, Msantd4, Fbxl12os, Gm48069, Gm27163, Cdon, Slc37a4, Gm26306, Pkm, Glce, Mir5133, Anp32a, Bnip2, Rnf111, Cdc50a, 4930429F24Rik, Hmgn3, Gm29054, Cep162, Snhg5, Gm47410, Tusc2,
Ccdc51, Tma7, Atp6ap2, Atp6ap1, Armcx2, Tceal8, Vegfd, Terf1, Gm28095, Mir206, Lincmd1, Adgrb3, Gm9884, Ptp4a1, Khdrbs2, Zfp451, Neurl3, Inpp4a, Gm5099, ENSMUSG00000060424, Ormdl1, Pms1, Gm28778, Plcl1, Aox4,
Platr12, Gm13754, Idh1, Map2, Cdk5r2, Epha4, Gm28386, Pde6d, Cops7b, Per2, ENSMUSG00000100247, Plekha6, Gm38140, Kdm5b, Gm28501, Cfh, Gm9687, Nmnat2, C230024C17Rik, Glul, Teddm2, Mir8114, Sec16b, Rabgap1l, Pcp4l1,
Fcer1g, Adamts4, Gm38169, Gm37033, Dusp10, 1700056E22Rik, Mtarc1, Gm37168, ENSMUSG00000094131, Gm48728, Mtfr2, Fyn, Gm26016, Gm47017, Gm47917, Hsf2, 4930467K11Rik, Psap, Ccar1, Gm31763, Prmt2, Abca7, Gm15124, Gm15123, Mbd3,
Mob3a, Izumo4, Ric8b, 1700113H08Rik, Anks1b, Gm18391, ENSMUSG00000089146, Eea1, Btg1, Kcnc2, Gm38289, Sros1, Mbd6, ENSMUSG00000092593, Stat2, Cd63, Plek, Cnrip1, Ugp2, Gm12043, Rtn4, Nsg2, Pwwp2a, Ublcp1, Mgat1,
Clk4, Msantd5l, Slc22a4, Lyrm7, Nlrp3, Rai1, Top3a, Smcr8, Cd68, Pimreg, ENSMUSG00000084599, Crk, ENSMUSG00000070354, Evi2a, Rnft1, Sgca, Fam117a, Gm11521, Slc35b1, Gm29477, ENSMUSG00000075589, Npepps, Gm11592, ENSMUSG00000098827, Ppp1r1b,
Jup, Atp6v0a1, Hdac5, Mir8101, Wnt3, Kansl1, Ccdc47, Ddx42, ENSMUSG00000085985, Nat9, Septin9, Cbx8, Laptm4a, Nbas, Sox11, Pnn, Mir5135, Pals1, Vti1b, Rdh11, Cox16, Eif1ad14, Ddx24, Serpina3g, Tedc1,
Akr1c14, ENSMUSG00000053499, Actn2, Tbce, H2bc8, H2ac8, H1f2, Nrsn1, Gm11369, Ripk1, Serpinb6a, 1700011B04Rik, Cage1, Nedd9, Hivep1, Card19, Bicd2, Sncb, Caml, Gm3604, ENSMUSG00000095876, Ptch1, Zfp369, Zfp58, Gm47467,
ENSMUSG00000114522, ENSMUSG00000113631, Gm41043, Gm47851, Trappc13, Trim23, Shld3, Adamts6, Emb, Gm17509, Fhit, ENSMUSG00000089785, Gm21738, Appl1, Dph3, Oxnad1, Haus4, Cpap, Tnfrsf19, Gm33121, Gm9275, Slain1, ENSMUSG00000093192, Rap2a, Ttc33,
ENSMUSG00000087532, Gm49095, Gm38282, Dap, Gm49077, ENSMUSG00000115761, Gm9920, Deptor, Ndufb9, Tatdn1, Gm19510, Zfp707, Grina, Mir6953, Mroh1, Txn2, ENSMUSG00000115854, ENSMUSG00000115971, Srebf2, Lmbr1l, Pou6f1, Gm49492, Spryd3, ENSMUSG00000084304, Hapstr1,
Nubp1, Rmi2, Zc3h7a, Ypel1, Dgcr8, Mir7680, Gm49607, A230028O05Rik, Kalrn, Slc49a4, ENSMUSG00000086324, Kpna1, Eaf2, Golgb1, Gm49599, Cd47, Cblb, ENSMUSG00000102101, Tmem45a, Gm15839, Gm20942, Ftdc2, Hspa13, Mir99ahg, ENSMUSG00000102267,
Urb1, Hmgn1, Tulp4, ENSMUSG00000023809, Mpc1, Rgmb, Ppp2r1a, Gm49761, Zfp948, Prss30, Gm50026, Chtf18, Rpusd1, Ergic1, Crebrf, Mtch1, Gm36199, Wdr4, Brd4, Zfp799, Rps18, Vps52, Tsbp1, ENSMUSG00000082103, H2-Q10,
Dhx16, ENSMUSG00000117011, Supt3, Rftn1, Yju2, Gm16712, Ndufa11, Vmac, Mllt1, Alkbh7, Gpr108, Gm9320, Fam98a, Plekhh2, Six2, Adcyap1, Epc1, Usp14, Hspa9, ENSMUSG00000065145, Gm33732, Zfp608, Gm4221, Gm24514, ENSMUSG00000118153,
Onecut2, Gm50354, Gm50353, ENSMUSG00000118294, ENSMUSG00000090451, Cyb5a, Tesmin, Cdk2ap2, Ppp2r5b, Rcor2, Rtn3, Slc15a3, ENSMUSG00000118027, Patl1, Gm50425, Ermp1, Erlin1, Slf2, Taf5, ENSMUSG00000097636, Dusp5, Smc3, Gm50402, Shoc2, Bbip1,
Rab11fip2, Upf2, Echdc3, Atp5f1c, Kin, Gm37437, Acbd5, Il1rn, Npdc1, Phpt1, Brd3os, Ntng2, 6530402F18Rik, Urm1, Ier5l, Ralgps1, Gsn, Ptgs1, Gm27197, ENSMUSG00000108210, ENSMUSG00000098320, Ttc21b, Gm28640, Ttn, Ctnnd1,
Celf1, 4631405J19Rik, Pax6, Immp1l, Ccdc34, Slc12a6, ENSMUSG00000096764, Ccdc32, Vps18, Tmem87a, Ganc, Cep152, Morrbid, Ckap2l, Gm14023, Bcl2l1, Itch, Dynlrb1, Gm14302, Gm20458, Sall4, Gnas, ENSMUSG00000078902, Gm14418, Adrm1,
Zgpat, Arfrp1, Hey1, Zbtb10, Gyg1, Mir3092, Pcdh10, 2610316D01Rik, Gm37854, Maml3, ENSMUSG00000103620, Rsrc1, Gucy1b1, ENSMUSG00000087902, Rbm46, Sh3d19, Muc1, Ube2q1, 4632404H12Rik, Slc39a1, Ints3, Sprr1a, Golph3l, Gm42671, Gm38227,
Trim45, Ddx20, Gstm7, ENSMUSG00000089664, Sort1, Gm12523, Cfap276, Elapor1, ENSMUSG00000092718, Vav3, Vcam1, Palmd, Egf, ENSMUSG00000104530, Gm4861, Fsbp, Gm37355, Vcp, Unc13b, Tln1, Creb3, Slc25a51, Abca1, Snx30, Gm11250,
Gm11414, Gm12421, Mllt3, Focad, Mir491, Wincr1, Jun, ENSMUSG00000085710, Pgm1, Ssbp3, Txndc12, Elavl4, Stil, Dmbx1, Kdm4a, Scmh1, Hpcal4, Rragc, Gm12905, Gm12915, Zbtb8b, Spocd1, Snora44, ENSMUSG00000064949, Snora16a,
ENSMUSG00000080615, ENSMUSG00000105911, Sesn2, Atp5if1, Gm12999, Stx12, Hnrnpr, Sdhb, Gm15969, Kif1b, ENSMUSG00000084807, H6pd, Gm13091, Tnfrsf9, ENSMUSG00000106658, Mterf1b, Fzd1, ENSMUSG00000089244, ENSMUSG00000085352, Htt, Nkx3-2, Gm3716, Scarb2, Prdm8, Enoph1,
Hnrnpdl, ENSMUSG00000097877, Sparcl1, Dmp1, C130026L21Rik, E130006D01Rik, Tfip11, Gm43094, Sgsm1, Ficd, Fam222a, Rplp0, Ksr2, Vps29, Rad9b, Rhof, Snrnp35, Chchd2l2, Kctd7, Gm43483, Limk1, Abhd11, Gm43372, Serpine1, Get4,
Zfand2a, Mrm2, Nudt1, Tnrc18, Aimp2, ENSMUSG00000079109, Wasf3, Slc46a3, Stard13, ENSMUSG00000107387, Wnt2, Ube2h, 1700095J07Rik, Trim24, Fmc1, Luc7l2, Gm44470, Tpk1, ENSMUSG00000085412, Hotairm1, Hoxa1, ENSMUSG00000098537, Hoxa2, Hoxaas2, 5730596B20Rik,
ENSMUSG00000108371, Tia1, Gmcl1, Arhgap25, Kbtbd12, Podxl2, Mcm2, Vmn1r-ps26, Sumf1, 6820426E19Rik, Zfp637, ENSMUSG00000042087, Cacna1c, Adipor2, Clstn3, Borcs5, Gm44069, Sox5, Ppfibp1, Myadm, Tsen34, Mboat7, Zfp628, Zfp78, Peg3,
Usp29, ENSMUSG00000098657, Clcn4, Mir5620, Zscan18, ENSMUSG00000109594, Zfp446, Selenow, Prkd2, Calm3, Hif3a, Opa3, Atp1a3, B9d2, Ccdc97, Sertad3, Pld3, 2310022A10Rik, Actn4, Gm37452, Atf5, ENSMUSG00000074141, Nup62, Mkrn3, Klf13,
Mphosph10, Mcee, Abhd2, ENSMUSG00000108387, ENSMUSG00000109341, Gm44751, Gm44861, Tenm4, Trim6, Zbed5-ps, Btbd10, Psma1, Gm44652, Eif3c, Fimp1, Orai3, Stx4a, Zfp668, Vkorc1, Pnpla2, Cttn, Retn, Elavl1, Shcbp1, Naxd,
Rasa3, Arhgef10, Nek3, Vps36, 2310008N11Rik, ENSMUSG00000109603, Tti2, ENSMUSG00000110015, Gm38414, ENSMUSG00000085672, Frg1, Cenpu, Gpm6a, Glra3, Galnt7, Tmem192, Gm45242, Psd3, Use1, Fcho1, Slc35e1, ENSMUSG00000097000, Asf1b, Gm10644, Zfp791,
Itfg1, Phkb, Gm10637, Gm45640, Gm30606, Psme3ip1, Rspry1, Pdp2, Matcap1, ENSMUSG00000110611, Tppp3, Ap1g1, Ddx19a, Mir1957b, Gm27030, Klhdc4, ENSMUSG00000077421, Aprt, Spg7, Rpl13, ENSMUSG00000064450, Gm10722, Gm10719, Mir101c, Casp4,
Mmp8, Pin1, ENSMUSG00000097439, Kri1, Zfp599, Gm39307, Ntm, Prdm10, 4930517E14Rik, Gm27240, Gm25630, Pate1, Hspa8, Gm36435, Tbcel, Hinfp, Arhgap20, Poglut3, Nrg4, Scaper, Gm7435, Tspan3, Gm47271, Smad3, Gm38111,
Gm37879, Mto1, Gm17324, Mei4, 4930554C24Rik, Gm48832, ENSMUSG00000094179, ENSMUSG00000094263, ENSMUSG00000065346, ENSMUSG00000100522, Spsb4, Gm8661, Tmem108, Cish, Gm17040, Rbm5, Nicn1, Mlh1, Epm2aip1, Gm42523, Nktr, Lars2, B630019K06Rik, Kdm6a, Mcts1,
Ints6l, Zic3, Mecp2, Snx12, Taf1, Tbc1d8b, Amot, Sh3kbp1, Gm15201, Tceanc, Gm15261, St18, Gm29520, Tcf24, ENSMUSG00000104025, Sulf1, Bend6, Imp4, Vma22, Cnot11, ENSMUSG00000053640, Pou3f3, Gm20646, Bivm, Col3a1,
ENSMUSG00000105211, Osgepl1, Gm18800, ENSMUSG00000102642, Boll, Gm20257, Gm973, Gm11587, Nrp2, Mettl21a, Gm28982, Gm29113, ENSMUSG00000099707, Gm5528, Xrcc5, Smarcal1, Zfp142, Bcs1l, Gm50472, Gmppa, Gm37262, Ptma, Ugt1a7c, Gm28721, Gm28199,
Ankmy1, Capn10, Gm8080, Serpinb3a, Gm15391, Clasp1, ENSMUSG00000101179, Slc35f5, Rassf5, Gm38067, Slc45a3, Tmcc2, Gm37368, Ppp1r12b, Tmem9, Gm4258, Gm37101, Nek7, Rgs18, Ptgs2os2, Tpr, Odr4, Gm37671, Edem3, 2810414N06Rik,
Gm15479, Gm46246, Acbd6, Gm37634, Prdx6, Tiprl, ENSMUSG00000088618, Dusp12, Gm26620, Ndufs2, Igsf8, Igsf9, Gm7871, Ifi205, Kmo, ENSMUSG00000086350, Tmem63a, Gm37542, Gm38251, Slc30a10, Gm2061, D730003I15Rik, Sertad4, Gm22739, Esr1,
Ulbp1, Gm48614, Gm23044, Plagl1, Gm24343, Gm48844, Pde7b, Tbpl1, Med23, Lama2, Trmt11, Ncoa7, Gm47704, Rsph4a, Scml4, Gm48671, ENSMUSG00000111171, Gm47388, ENSMUSG00000112766, Rfx6, Msl3l2, Serinc1, Ranbp2, Gm48086, Gm47594,
Ddx50, Stox1, Pbld2, 1110002J07Rik, Gm26576, Nrbf2, ENSMUSG00000112619, Rhobtb1, Ank3, Itgb2, Sumo3, Gm49325, Rrp1, ENSMUSG00000112623, ENSMUSG00000111897, Ap3d1, Sf3a2, Plekhj1, Gng7, Gm32687, Glt8d2, ENSMUSG00000111487, Gm15990, Hsp90b1, Mybpc1,
Ano4, ENSMUSG00000098664, Hal, Nr2c1, 2310039L15Rik, ENSMUSG00000112082, Gm34983, Acss3, Glipr1, ENSMUSG00000089934, Llph, ENSMUSG00000112716, Lemd3, ENSMUSG00000111926, Tbk1, Gm48878, Gm30539, B4galnt1, Dctn2, Mars1, ENSMUSG00000098057, R3hdm2, Cs, Tespa1, Aebp1,
Gm22123, Ccm2, ENSMUSG00000084231, Fignl1, Gm37439, Actr2, Slc1a4, Wdpcp, Mdh1, Gm12050, Sanbr, Rel, Gm12108, Kcnip1, Cyfip2, Med7, Havcr2, Zfp354b, Ube2b, Gm12204, Uqcrq, Mir7671, Csf2, Zfp672, ENSMUSG00000087347,
Mief2, Mir5100, Dhrs7b, Cenpv, Ubb, ENSMUSG00000085532, Myh1, ENSMUSG00000085479, Ndel1, 9130213A22Rik, Tnfsfm13, Tnfsf12, Polr2a, Chrnb1, Eif5a, Psmb6, Spns3, Cpd, Rab34, Aldoc, Lgals9, Rab11fip4os2, Rnf135, Gm17268, Ccl4,
Wfdc17, Synrg, Ypel2, ENSMUSG00000095969, ENSMUSG00000096205, Mpo, Gm11505, Mmd, Ankrd40, Cacna1g, Kat7, Gm11520, Atp5mc1, Hoxb9, Hoxb7, Hoxb2, Hoxb1, Mllt6, Med1, Neurod2, Nr1d1, Top2a, Krtap1-5, Krtap2-4, Klhl10,
Nt5c3b, Mir6928, Psmc3ip, Plekhh3, ENSMUSG00000082487, Hexim1, ENSMUSG00000082706, Wipi1, Btbd17, Cd300ld, Slc38a12, Sumo2, Erln, H3f3b, Wbp2, Jmjd6, Mettl23, Tmc6, Usp36, Gaa, Cep131, Tepsin, Ndufaf8, ENSMUSG00000085636, Gm11770,
Gps1, Rfng, Csnk1d, Sectm1b, Fn3k, Rock2, Mboat2, 2900060N12Rik, Kidins220, ENSMUSG00000113774, Gm47705, Gm47733, Myt1l, Slc26a4, Hdac9, Crppa, Pnpla8, Gm47096, Gm48518, G2e3, Gm6218, ENSMUSG00000096349, Baz1a, Gm20403, Arf6,
ENSMUSG00000052673, ENSMUSG00000113302, Pcnx4, Six1, D830013O20Rik, Gm39473, Fut8, ENSMUSG00000112150, Rdh12, Actn1, Gm47874, Mir3067, Gm49654, Dpf3, Fos, Gm47109, 1700064M15Rik, Gm47206, Bdkrb1, Gm17032, Ccnk, Setd3, ENSMUSG00000097451, Inf2, Ighv1-58,
Ighv1-62-2, Ighv1-63, Ighv1-67, ENSMUSG00000105123, Or5t19-ps1, Akr1c12, Gm47514, A530046M15Rik, ENSMUSG00000076746, H4c12, Gm48356, H3c6, ENSMUSG00000104771, H2bc4, H2ac6, A330102I10Rik, 4930447K03Rik, Tubb2b, Fam50b, Gm48056, ENSMUSG00000114585, Gfod1, Ranbp9, Gm33630, Gm34276,
Id4, Gm37238, Rnf44, Mir6369, Gm48812, Gm47584, Zfp712, ENSMUSG00000114516, Zfp458, Zfp87, Gm26965, Zfp273, ENSMUSG00000086743, Nr2f1, Gm46388, 9330111N05Rik, Gm4211, ENSMUSG00000114372, Homer1, ENSMUSG00000114055, Iqgap2, Poc5, Gm48138, 5330416C01Rik, Map1b,
Gm26559, ENSMUSG00000093334, Pde4d, Gapt, Ankrd55, Gm48876, Il6st, Gm18945, Tmem267, 3110070M22Rik, 1700074H08Rik, Hmgcs1, Pxk, Gm47797, Usp54, ENSMUSG00000099966, C130012C08Rik, Gm10248, Gm32307, Wnt5a, Gm48004, Sh3bp5, Gm49252, Gm49202, ENSMUSG00000115275,
ENSMUSG00000086124, 4933425B07Rik, Gm49319, 4930538L07Rik, Gm49302, Gm49303, Otx2, Rnase10, Rnase4, Ang, Zfp219, Gm49086, Traj34, Traj32, Traj24, Traj23, Traj22, Dad1, Abhd4, Pck2, Nfatc4, Parp4, Gm8971, Cab39l, Setdb2,
Nup58, ENSMUSG00000115627, ENSMUSG00000114642, Mir6541, Prss52, 4930471C04Rik, Kif13b, Hmbox1, Ints9, Ccar2, Akap11, Diaph3, Bora, Mzt1, Klf5, Gpr180, Zic5, Ccdc152, Dab2, Capsl, ENSMUSG00000115017, Trio, Stk3, ENSMUSG00000115715, Ncald,
Gm8705, Slc25a32, Dcaf13, Angpt1, ENSMUSG00000097805, Emc2, Gm10373, Eny2, Nudcd1, Gm23530, Eif3h, ENSMUSG00000115137, Dscc1, ENSMUSG00000115200, Tg, Sla, Mir33, Gm49435, Phf21b, Ppp6r2, Cntn1, Gm49173, Pced1b, Kansl2, Tuba1a,
Gm49450, Tuba1c, Asic1, Cela1, Scn8a, Sp1, ENSMUSG00000052414, Atf7, Hoxc5, Mir615, Hoxc4, Copz1, Gm49482, Dnaja3, Ubald1, Ubn1, Litaf, Mapk1, Gm24927, Tango2, Arvcf, Abcf3, Gm15760, Gm26569, Atp13a3,
Acap2, Btla, 1700116B05Rik, Mir5118, Epha3, Gm21816, Gm11146, ENSMUSG00000102562, Gm49226, Ltn1, Krtap13-23, Krtap13-24, Atp5po, ENSMUSG00000087190, 1700029J03Rik, Gm48978, Dynlt1b, Fndc1, 6530411M01Rik, Prkn, Pacrg, Map3k4, 4732491K20Rik, Acat2, Tbp,
Psmb1, Zfp54, Zfp943, Zfp942, Zfp13, Flywch1, Gm16275, Flywch2, Tedc2, Mrps34, Mapk8ip3, Ift140, Cramp1, Antkmt, ENSMUSG00000118107, Gm26724, Hmga1, Gm49774, Tcp11, Gm50238, ENSMUSG00000002250, ENSMUSG00000117575, Btbd9, Gm50240, Akap8l,
Rasal3, H2-Eb2, ENSMUSG00000083522, Agpat1, Neu1, Snord52, Mir8094, Gnl1, Prr3, Cdc5l, B230354K17Rik, F630040K05Rik, Abcc10, Mea1, Gm20517, Bysl, Med20, Tfeb, ENSMUSG00000117009, Mpnd, Ticam1, Gm49862, 4930583I09Rik, Ralbp1, Gm49871
